GO term: septin cytoskeleton organization
Species: Drosophila melanogaster
Database: Gene Ontology annotations
Description: A process that is carried out at the cellular level which results in the assembly, arrangement of constituent parts, or disassembly of cytoskeletal structures comprising septin complexes and their associated proteins.
Identifier: GO:0032185
Synonyms: septin cytoskeleton organisation
Parent terms: is a cytoskeleton organization
Child terms with annotated genes: septin ring organization (2)
Aspect: biological process
Evidence codes: IDA direct assay

Genes annotated directly (1):
- Orc6 (Origin recognition complex subunit 6): involved in, IDA PMID:25355953

Further genes annotated to more specific terms (2):
scra, CG30183
